PMC7825356-8844261.f3.docx-155-CREB3L3 CREB3L3
Homo sapiens, Enrichr library Rummagene transcription factors

Study: PMC7825356
Set type: gene sets mined from supplementary tables of open-access papers
Resource: https://rummagene.com/

Genes (46):
ACER1, ACSBG2, ALKBH7, ANKRD24, ARRDC5, CHAF1A, CLPP, CRB3, DENND1C, DPP9, DUS3L, EBI3, FEM1A, FSD1, GTF2F1, HDGFL2, KDM4B, LONP1, LRG1, MICOS13, MLLT1, MPND, MYDGF, NDUFA11, PLIN3,
PLIN4, PLIN5, PRR22, PTPRS, RANBP3, RFX2, RPL36, SEMA6B, SH3GL1, SHD, SIRT6, SLC25A23, SLC25A41, STAP2, TICAM1, TIPE1, TNFSF9, UBXN6, UHRF1, VMAC, ZNRF4
